microRNA set: liver
Species: Homo sapiens
Database: miEAA, TissueAtlas mature

microRNAs (928):
hsa-let-7a-3p, hsa-let-7a-5p, hsa-let-7b-3p, hsa-let-7b-5p, hsa-let-7c-5p, hsa-let-7d-3p, hsa-let-7d-5p, hsa-let-7e-3p, hsa-let-7f-1-3p, hsa-let-7f-2-3p, hsa-let-7f-5p, hsa-let-7g-5p, hsa-let-7i-5p, hsa-miR-100-5p, hsa-miR-101-3p, hsa-miR-103a-3p, hsa-miR-106b-5p, hsa-miR-107, hsa-miR-10a-5p, hsa-miR-10b-3p, hsa-miR-1178-3p, hsa-miR-1180-3p, hsa-miR-1181, hsa-miR-1182, hsa-miR-1183,
hsa-miR-1185-1-3p, hsa-miR-1185-2-3p, hsa-miR-1202, hsa-miR-1203, hsa-miR-1207-3p, hsa-miR-1207-5p, hsa-miR-1208, hsa-miR-122-3p, hsa-miR-122-5p, hsa-miR-1224-3p, hsa-miR-1224-5p, hsa-miR-1225-5p, hsa-miR-1226-5p, hsa-miR-1227-3p, hsa-miR-1227-5p, hsa-miR-1228-3p, hsa-miR-1228-5p, hsa-miR-1229-3p, hsa-miR-1229-5p, hsa-miR-122b-3p, hsa-miR-1233-5p, hsa-miR-1234-3p, hsa-miR-1236-3p, hsa-miR-1236-5p, hsa-miR-1237-3p,
hsa-miR-1237-5p, hsa-miR-1238-3p, hsa-miR-1238-5p, hsa-miR-1246, hsa-miR-1247-3p, hsa-miR-1247-5p, hsa-miR-1249-3p, hsa-miR-1250-5p, hsa-miR-1255b-2-3p, hsa-miR-125a-3p, hsa-miR-125a-5p, hsa-miR-125b-1-3p, hsa-miR-125b-2-3p, hsa-miR-125b-5p, hsa-miR-126-3p, hsa-miR-126-5p, hsa-miR-1260a, hsa-miR-1260b, hsa-miR-1261, hsa-miR-1267, hsa-miR-1268a, hsa-miR-1268b, hsa-miR-127-3p, hsa-miR-1273c, hsa-miR-1275,
hsa-miR-1279, hsa-miR-128-3p, hsa-miR-1281, hsa-miR-1282, hsa-miR-1284, hsa-miR-1285-3p, hsa-miR-1285-5p, hsa-miR-1287-5p, hsa-miR-1288-3p, hsa-miR-129-1-3p, hsa-miR-129-2-3p, hsa-miR-129-5p, hsa-miR-1290, hsa-miR-1295b-3p, hsa-miR-1296-5p, hsa-miR-1299, hsa-miR-1303, hsa-miR-1304-3p, hsa-miR-1305, hsa-miR-1306-3p, hsa-miR-1307-3p, hsa-miR-1307-5p, hsa-miR-130a-3p, hsa-miR-130b-3p, hsa-miR-130b-5p,
hsa-miR-1321, hsa-miR-1322, hsa-miR-1323, hsa-miR-133a-3p, hsa-miR-133b, hsa-miR-134-5p, hsa-miR-1343-3p, hsa-miR-135a-3p, hsa-miR-135a-5p, hsa-miR-135b-5p, hsa-miR-136-5p, hsa-miR-138-2-3p, hsa-miR-139-3p, hsa-miR-139-5p, hsa-miR-140-3p, hsa-miR-140-5p, hsa-miR-142-3p, hsa-miR-142-5p, hsa-miR-143-3p, hsa-miR-144-3p, hsa-miR-145-3p, hsa-miR-145-5p, hsa-miR-1469, hsa-miR-146a-5p, hsa-miR-1470,
hsa-miR-1471, hsa-miR-148a-3p, hsa-miR-148b-3p, hsa-miR-149-3p, hsa-miR-149-5p, hsa-miR-150-3p, hsa-miR-150-5p, hsa-miR-151a-3p, hsa-miR-151a-5p, hsa-miR-151b, hsa-miR-152-3p, hsa-miR-1538, hsa-miR-1539, hsa-miR-154-5p, hsa-miR-155-5p, hsa-miR-1587, hsa-miR-15a-5p, hsa-miR-15b-3p, hsa-miR-15b-5p, hsa-miR-16-2-3p, hsa-miR-16-5p, hsa-miR-17-3p, hsa-miR-17-5p, hsa-miR-181a-5p, hsa-miR-181b-5p,
hsa-miR-181d-5p, hsa-miR-1825, hsa-miR-185-3p, hsa-miR-185-5p, hsa-miR-186-5p, hsa-miR-187-5p, hsa-miR-188-5p, hsa-miR-18a-3p, hsa-miR-18b-3p, hsa-miR-1909-5p, hsa-miR-191-3p, hsa-miR-1910-5p, hsa-miR-1914-3p, hsa-miR-1915-3p, hsa-miR-1915-5p, hsa-miR-192-5p, hsa-miR-193a-3p, hsa-miR-193a-5p, hsa-miR-193b-3p, hsa-miR-193b-5p, hsa-miR-194-3p, hsa-miR-194-5p, hsa-miR-195-3p, hsa-miR-195-5p, hsa-miR-196a-5p,
hsa-miR-196b-5p, hsa-miR-197-3p, hsa-miR-197-5p, hsa-miR-1972, hsa-miR-1973, hsa-miR-1976, hsa-miR-198, hsa-miR-199a-3p, hsa-miR-199a-5p, hsa-miR-199b-5p, hsa-miR-19a-3p, hsa-miR-19b-3p, hsa-miR-200a-3p, hsa-miR-200a-5p, hsa-miR-200b-3p, hsa-miR-200b-5p, hsa-miR-202-3p, hsa-miR-202-5p, hsa-miR-204-5p, hsa-miR-2053, hsa-miR-206, hsa-miR-20a-5p, hsa-miR-20b-5p, hsa-miR-21-3p, hsa-miR-21-5p,
hsa-miR-210-3p, hsa-miR-211-3p, hsa-miR-211-5p, hsa-miR-2113, hsa-miR-2116-3p, hsa-miR-2117, hsa-miR-212-3p, hsa-miR-214-3p, hsa-miR-215-5p, hsa-miR-219a-5p, hsa-miR-22-3p, hsa-miR-221-3p, hsa-miR-222-3p, hsa-miR-223-3p, hsa-miR-224-5p, hsa-miR-2276-3p, hsa-miR-2277-3p, hsa-miR-2278, hsa-miR-2392, hsa-miR-23a-3p, hsa-miR-23b-3p, hsa-miR-23c, hsa-miR-24-3p, hsa-miR-2467-3p, hsa-miR-25-3p,
hsa-miR-26a-2-3p, hsa-miR-26a-5p, hsa-miR-26b-5p, hsa-miR-27a-3p, hsa-miR-27b-3p, hsa-miR-28-3p, hsa-miR-28-5p, hsa-miR-2861, hsa-miR-296-5p, hsa-miR-297, hsa-miR-299-5p, hsa-miR-29a-3p, hsa-miR-29a-5p, hsa-miR-29b-1-5p, hsa-miR-29b-3p, hsa-miR-29c-3p, hsa-miR-29c-5p, hsa-miR-300, hsa-miR-302a-3p, hsa-miR-3064-5p, hsa-miR-30a-3p, hsa-miR-30a-5p, hsa-miR-30b-3p, hsa-miR-30b-5p, hsa-miR-30c-1-3p,
hsa-miR-30c-2-3p, hsa-miR-30c-5p, hsa-miR-30d-5p, hsa-miR-30e-3p, hsa-miR-30e-5p, hsa-miR-3121-3p, hsa-miR-3121-5p, hsa-miR-3125, hsa-miR-3127-5p, hsa-miR-3129-3p, hsa-miR-3131, hsa-miR-3132, hsa-miR-3135b, hsa-miR-3137, hsa-miR-3138, hsa-miR-3141, hsa-miR-3144-3p, hsa-miR-3147, hsa-miR-3148, hsa-miR-3149, hsa-miR-3150b-3p, hsa-miR-3150b-5p, hsa-miR-3154, hsa-miR-3155b, hsa-miR-3156-5p,
hsa-miR-3158-3p, hsa-miR-3158-5p, hsa-miR-3160-5p, hsa-miR-3161, hsa-miR-3162-3p, hsa-miR-3162-5p, hsa-miR-3163, hsa-miR-3173-3p, hsa-miR-3173-5p, hsa-miR-3174, hsa-miR-3176, hsa-miR-3177-3p, hsa-miR-3177-5p, hsa-miR-3180-3p, hsa-miR-3180-5p, hsa-miR-3184-3p, hsa-miR-3185, hsa-miR-3187-3p, hsa-miR-3187-5p, hsa-miR-3188, hsa-miR-3189-3p, hsa-miR-3189-5p, hsa-miR-3190-3p, hsa-miR-3190-5p, hsa-miR-3194-5p,
hsa-miR-3195, hsa-miR-3196, hsa-miR-3198, hsa-miR-32-3p, hsa-miR-3200-5p, hsa-miR-3202, hsa-miR-320a-3p, hsa-miR-320b, hsa-miR-320c, hsa-miR-320d, hsa-miR-320e, hsa-miR-324-3p, hsa-miR-324-5p, hsa-miR-326, hsa-miR-328-3p, hsa-miR-329-3p, hsa-miR-331-3p, hsa-miR-335-3p, hsa-miR-337-3p, hsa-miR-338-3p, hsa-miR-338-5p, hsa-miR-33a-5p, hsa-miR-33b-3p, hsa-miR-340-3p, hsa-miR-340-5p,
hsa-miR-342-3p, hsa-miR-345-3p, hsa-miR-345-5p, hsa-miR-346, hsa-miR-34a-5p, hsa-miR-34b-3p, hsa-miR-34b-5p, hsa-miR-3605-3p, hsa-miR-3605-5p, hsa-miR-3606-3p, hsa-miR-361-3p, hsa-miR-361-5p, hsa-miR-3610, hsa-miR-3613-5p, hsa-miR-3614-5p, hsa-miR-3615, hsa-miR-3616-3p, hsa-miR-3617-3p, hsa-miR-3617-5p, hsa-miR-3619-3p, hsa-miR-362-3p, hsa-miR-3620-3p, hsa-miR-3620-5p, hsa-miR-3621, hsa-miR-3622a-3p,
hsa-miR-3622b-3p, hsa-miR-3622b-5p, hsa-miR-3646, hsa-miR-3648, hsa-miR-3650, hsa-miR-3652, hsa-miR-3654, hsa-miR-3659, hsa-miR-365a-3p, hsa-miR-365a-5p, hsa-miR-365b-5p, hsa-miR-3660, hsa-miR-3663-3p, hsa-miR-3663-5p, hsa-miR-3665, hsa-miR-3667-5p, hsa-miR-3675-3p, hsa-miR-3677-3p, hsa-miR-3679-3p, hsa-miR-3679-5p, hsa-miR-3680-3p, hsa-miR-3682-3p, hsa-miR-3682-5p, hsa-miR-3689a-3p, hsa-miR-3689a-5p,
hsa-miR-3689b-3p, hsa-miR-3689f, hsa-miR-3692-5p, hsa-miR-370-3p, hsa-miR-3713, hsa-miR-3714, hsa-miR-371a-3p, hsa-miR-371a-5p, hsa-miR-371b-5p, hsa-miR-373-3p, hsa-miR-373-5p, hsa-miR-374a-5p, hsa-miR-376a-2-5p, hsa-miR-376a-3p, hsa-miR-376b-5p, hsa-miR-376c-3p, hsa-miR-376c-5p, hsa-miR-377-3p, hsa-miR-378a-3p, hsa-miR-378a-5p, hsa-miR-378b, hsa-miR-378d, hsa-miR-378e, hsa-miR-378f, hsa-miR-378g,
hsa-miR-378i, hsa-miR-381-3p, hsa-miR-382-5p, hsa-miR-383-5p, hsa-miR-3907, hsa-miR-3911, hsa-miR-3917, hsa-miR-3920, hsa-miR-3922-3p, hsa-miR-3923, hsa-miR-3925-3p, hsa-miR-3925-5p, hsa-miR-3926, hsa-miR-3927-5p, hsa-miR-3934-3p, hsa-miR-3934-5p, hsa-miR-3935, hsa-miR-3937, hsa-miR-3938, hsa-miR-3940-3p, hsa-miR-3940-5p, hsa-miR-3944-5p, hsa-miR-3945, hsa-miR-3960, hsa-miR-3972,
hsa-miR-409-3p, hsa-miR-422a, hsa-miR-423-3p, hsa-miR-423-5p, hsa-miR-424-3p, hsa-miR-424-5p, hsa-miR-425-3p, hsa-miR-425-5p, hsa-miR-4253, hsa-miR-4254, hsa-miR-4257, hsa-miR-4258, hsa-miR-4259, hsa-miR-4261, hsa-miR-4265, hsa-miR-4269, hsa-miR-4270, hsa-miR-4271, hsa-miR-4274, hsa-miR-4275, hsa-miR-4279, hsa-miR-4280, hsa-miR-4281, hsa-miR-4282, hsa-miR-4284,
hsa-miR-4286, hsa-miR-4290, hsa-miR-4291, hsa-miR-4294, hsa-miR-4296, hsa-miR-4297, hsa-miR-4298, hsa-miR-4299, hsa-miR-4304, hsa-miR-4306, hsa-miR-4307, hsa-miR-431-5p, hsa-miR-4310, hsa-miR-4311, hsa-miR-4312, hsa-miR-4313, hsa-miR-4314, hsa-miR-4315, hsa-miR-432-3p, hsa-miR-432-5p, hsa-miR-4322, hsa-miR-4323, hsa-miR-4324, hsa-miR-4326, hsa-miR-4327,
hsa-miR-4421, hsa-miR-4422, hsa-miR-4423-5p, hsa-miR-4428, hsa-miR-4429, hsa-miR-4430, hsa-miR-4433a-3p, hsa-miR-4433a-5p, hsa-miR-4436b-3p, hsa-miR-4436b-5p, hsa-miR-4440, hsa-miR-4441, hsa-miR-4442, hsa-miR-4443, hsa-miR-4444, hsa-miR-4446-3p, hsa-miR-4446-5p, hsa-miR-4447, hsa-miR-4449, hsa-miR-4450, hsa-miR-4451, hsa-miR-4455, hsa-miR-4456, hsa-miR-4458, hsa-miR-4462,
hsa-miR-4463, hsa-miR-4465, hsa-miR-4466, hsa-miR-4468, hsa-miR-4470, hsa-miR-4472, hsa-miR-4476, hsa-miR-4478, hsa-miR-4481, hsa-miR-4482-3p, hsa-miR-4483, hsa-miR-4484, hsa-miR-4485-3p, hsa-miR-4486, hsa-miR-4487, hsa-miR-4488, hsa-miR-4489, hsa-miR-4493, hsa-miR-4494, hsa-miR-4495, hsa-miR-4496, hsa-miR-4497, hsa-miR-4499, hsa-miR-449b-3p, hsa-miR-449c-3p,
hsa-miR-4502, hsa-miR-4505, hsa-miR-4506, hsa-miR-4507, hsa-miR-4508, hsa-miR-4511, hsa-miR-4513, hsa-miR-4514, hsa-miR-4515, hsa-miR-4516, hsa-miR-451a, hsa-miR-451b, hsa-miR-4522, hsa-miR-4526, hsa-miR-4530, hsa-miR-4531, hsa-miR-4533, hsa-miR-4534, hsa-miR-4535, hsa-miR-4538, hsa-miR-4539, hsa-miR-454-5p, hsa-miR-455-3p, hsa-miR-455-5p, hsa-miR-4632-5p,
hsa-miR-4633-5p, hsa-miR-4634, hsa-miR-4636, hsa-miR-4638-5p, hsa-miR-4639-3p, hsa-miR-4640-3p, hsa-miR-4640-5p, hsa-miR-4642, hsa-miR-4644, hsa-miR-4645-3p, hsa-miR-4646-3p, hsa-miR-4646-5p, hsa-miR-4647, hsa-miR-4648, hsa-miR-4649-3p, hsa-miR-4650-5p, hsa-miR-4651, hsa-miR-4652-3p, hsa-miR-4653-3p, hsa-miR-4655-3p, hsa-miR-4655-5p, hsa-miR-4656, hsa-miR-4657, hsa-miR-4659a-3p, hsa-miR-4660,
hsa-miR-4664-3p, hsa-miR-4665-3p, hsa-miR-4665-5p, hsa-miR-4666b, hsa-miR-4667-3p, hsa-miR-4667-5p, hsa-miR-4668-3p, hsa-miR-4668-5p, hsa-miR-4669, hsa-miR-4672, hsa-miR-4673, hsa-miR-4674, hsa-miR-4675, hsa-miR-4685-3p, hsa-miR-4685-5p, hsa-miR-4687-3p, hsa-miR-4688, hsa-miR-4689, hsa-miR-4690-5p, hsa-miR-4694-5p, hsa-miR-4695-3p, hsa-miR-4695-5p, hsa-miR-4697-3p, hsa-miR-4697-5p, hsa-miR-4698,
hsa-miR-4699-3p, hsa-miR-4700-3p, hsa-miR-4701-3p, hsa-miR-4701-5p, hsa-miR-4706, hsa-miR-4707-5p, hsa-miR-4708-5p, hsa-miR-4710, hsa-miR-4711-3p, hsa-miR-4712-5p, hsa-miR-4713-3p, hsa-miR-4714-5p, hsa-miR-4715-5p, hsa-miR-4716-3p, hsa-miR-4716-5p, hsa-miR-4717-3p, hsa-miR-4721, hsa-miR-4723-3p, hsa-miR-4725-3p, hsa-miR-4725-5p, hsa-miR-4726-5p, hsa-miR-4728-3p, hsa-miR-4728-5p, hsa-miR-4730, hsa-miR-4731-3p,
hsa-miR-4732-3p, hsa-miR-4732-5p, hsa-miR-4733-5p, hsa-miR-4734, hsa-miR-4736, hsa-miR-4738-3p, hsa-miR-4739, hsa-miR-4740-3p, hsa-miR-4740-5p, hsa-miR-4741, hsa-miR-4743-5p, hsa-miR-4745-5p, hsa-miR-4746-3p, hsa-miR-4748, hsa-miR-4749-3p, hsa-miR-4749-5p, hsa-miR-4750-5p, hsa-miR-4753-3p, hsa-miR-4753-5p, hsa-miR-4756-3p, hsa-miR-4758-3p, hsa-miR-4758-5p, hsa-miR-4762-3p, hsa-miR-4763-3p, hsa-miR-4763-5p,
hsa-miR-4767, hsa-miR-4768-3p, hsa-miR-4769-3p, hsa-miR-4769-5p, hsa-miR-4773, hsa-miR-4776-5p, hsa-miR-4778-5p, hsa-miR-4784, hsa-miR-4785, hsa-miR-4786-3p, hsa-miR-4787-3p, hsa-miR-4787-5p, hsa-miR-4788, hsa-miR-4793-3p, hsa-miR-4793-5p, hsa-miR-4796-5p, hsa-miR-4800-5p, hsa-miR-483-3p, hsa-miR-483-5p, hsa-miR-484, hsa-miR-485-3p, hsa-miR-486-5p, hsa-miR-490-5p, hsa-miR-491-3p, hsa-miR-492,
hsa-miR-493-3p, hsa-miR-494-3p, hsa-miR-497-5p, hsa-miR-498-5p, hsa-miR-5001-5p, hsa-miR-5003-3p, hsa-miR-5003-5p, hsa-miR-5006-5p, hsa-miR-5007-5p, hsa-miR-5008-5p, hsa-miR-500a-5p, hsa-miR-500b-5p, hsa-miR-501-5p, hsa-miR-5010-3p, hsa-miR-5010-5p, hsa-miR-502-5p, hsa-miR-505-3p, hsa-miR-5088-5p, hsa-miR-5090, hsa-miR-5093, hsa-miR-5100, hsa-miR-513a-3p, hsa-miR-513a-5p, hsa-miR-513b-5p, hsa-miR-513c-5p,
hsa-miR-514b-5p, hsa-miR-515-3p, hsa-miR-516a-5p, hsa-miR-5187-3p, hsa-miR-5189-5p, hsa-miR-518a-3p, hsa-miR-518a-5p, hsa-miR-518b, hsa-miR-518c-5p, hsa-miR-518d-3p, hsa-miR-5190, hsa-miR-5193, hsa-miR-5194, hsa-miR-5195-3p, hsa-miR-5195-5p, hsa-miR-5196-3p, hsa-miR-5196-5p, hsa-miR-519d-3p, hsa-miR-519e-3p, hsa-miR-519e-5p, hsa-miR-520a-3p, hsa-miR-520b-3p, hsa-miR-520c-3p, hsa-miR-520d-3p, hsa-miR-520e-3p,
hsa-miR-520f-3p, hsa-miR-520g-3p, hsa-miR-520h, hsa-miR-521, hsa-miR-522-3p, hsa-miR-525-3p, hsa-miR-525-5p, hsa-miR-526b-3p, hsa-miR-526b-5p, hsa-miR-539-5p, hsa-miR-542-5p, hsa-miR-545-3p, hsa-miR-548a-5p, hsa-miR-548aa, hsa-miR-548ae-3p, hsa-miR-548ai, hsa-miR-548aj-3p, hsa-miR-548aj-5p, hsa-miR-548am-5p, hsa-miR-548ap-3p, hsa-miR-548ap-5p, hsa-miR-548aq-5p, hsa-miR-548az-5p, hsa-miR-548b-3p, hsa-miR-548c-3p,
hsa-miR-548d-3p, hsa-miR-548d-5p, hsa-miR-548f-3p, hsa-miR-548g-3p, hsa-miR-548n, hsa-miR-548q, hsa-miR-548t-5p, hsa-miR-548w, hsa-miR-548x-3p, hsa-miR-548y, hsa-miR-550a-3-5p, hsa-miR-550a-5p, hsa-miR-550b-2-5p, hsa-miR-551b-5p, hsa-miR-556-3p, hsa-miR-557, hsa-miR-5571-5p, hsa-miR-5572, hsa-miR-5580-3p, hsa-miR-5581-5p, hsa-miR-5584-3p, hsa-miR-5585-3p, hsa-miR-5587-5p, hsa-miR-5588-3p, hsa-miR-561-5p,
hsa-miR-563, hsa-miR-564, hsa-miR-5681b, hsa-miR-5684, hsa-miR-5685, hsa-miR-5696, hsa-miR-570-3p, hsa-miR-5700, hsa-miR-5703, hsa-miR-5704, hsa-miR-5708, hsa-miR-572, hsa-miR-5739, hsa-miR-574-3p, hsa-miR-574-5p, hsa-miR-575, hsa-miR-576-5p, hsa-miR-5787, hsa-miR-583, hsa-miR-584-5p, hsa-miR-590-5p, hsa-miR-595, hsa-miR-596, hsa-miR-601, hsa-miR-602,
hsa-miR-605-5p, hsa-miR-6068, hsa-miR-6069, hsa-miR-6073, hsa-miR-6074, hsa-miR-6075, hsa-miR-6076, hsa-miR-6081, hsa-miR-6083, hsa-miR-6084, hsa-miR-6085, hsa-miR-6086, hsa-miR-6088, hsa-miR-6089, hsa-miR-609, hsa-miR-6090, hsa-miR-610, hsa-miR-6124, hsa-miR-6125, hsa-miR-6126, hsa-miR-6127, hsa-miR-6129, hsa-miR-613, hsa-miR-6130, hsa-miR-6131,
hsa-miR-6132, hsa-miR-6133, hsa-miR-614, hsa-miR-615-3p, hsa-miR-6165, hsa-miR-617, hsa-miR-622, hsa-miR-623, hsa-miR-625-3p, hsa-miR-629-3p, hsa-miR-630, hsa-miR-631, hsa-miR-632, hsa-miR-634, hsa-miR-636, hsa-miR-638, hsa-miR-640, hsa-miR-642a-3p, hsa-miR-642b-3p, hsa-miR-642b-5p, hsa-miR-647, hsa-miR-648, hsa-miR-650, hsa-miR-6500-3p, hsa-miR-6500-5p,
hsa-miR-6503-3p, hsa-miR-6503-5p, hsa-miR-6505-3p, hsa-miR-6507-3p, hsa-miR-6507-5p, hsa-miR-6508-5p, hsa-miR-6509-3p, hsa-miR-6509-5p, hsa-miR-6510-3p, hsa-miR-6510-5p, hsa-miR-6511a-3p, hsa-miR-6511a-5p, hsa-miR-6511b-3p, hsa-miR-6511b-5p, hsa-miR-6512-5p, hsa-miR-6513-3p, hsa-miR-6514-3p, hsa-miR-6515-3p, hsa-miR-652-5p, hsa-miR-654-3p, hsa-miR-654-5p, hsa-miR-656-3p, hsa-miR-659-3p, hsa-miR-660-3p, hsa-miR-660-5p,
hsa-miR-662, hsa-miR-663a, hsa-miR-664a-3p, hsa-miR-664b-3p, hsa-miR-665, hsa-miR-670-5p, hsa-miR-671-5p, hsa-miR-6715b-3p, hsa-miR-6716-3p, hsa-miR-6716-5p, hsa-miR-6717-5p, hsa-miR-6719-3p, hsa-miR-6722-3p, hsa-miR-6722-5p, hsa-miR-6724-5p, hsa-miR-675-3p, hsa-miR-708-5p, hsa-miR-711, hsa-miR-718, hsa-miR-744-3p, hsa-miR-758-5p, hsa-miR-760, hsa-miR-762, hsa-miR-764, hsa-miR-765,
hsa-miR-766-3p, hsa-miR-766-5p, hsa-miR-767-3p, hsa-miR-769-3p, hsa-miR-769-5p, hsa-miR-770-5p, hsa-miR-873-3p, hsa-miR-874-3p, hsa-miR-877-5p, hsa-miR-885-5p, hsa-miR-887-3p, hsa-miR-892a, hsa-miR-892b, hsa-miR-924, hsa-miR-92a-3p, hsa-miR-92b-3p, hsa-miR-93-5p, hsa-miR-933, hsa-miR-934, hsa-miR-936, hsa-miR-937-3p, hsa-miR-937-5p, hsa-miR-939-3p, hsa-miR-939-5p, hsa-miR-940,
hsa-miR-98-3p, hsa-miR-99a-5p, hsa-miR-99b-3p
